# MP_INCREASED_LYSINE_LEVEL

Organism: Mus musculus
Source: MSigDB 2026.2.Mm, Mammalian Phenotype Ontology

increase in the amount of lysine (2,6-diaminohexanoic acid), an essential alpha-amino acid used in protein biosynthesis

Members (5):
Nadk2, Slc3a1, Slc7a7, Aass, Slc7a9

Exact source: MP:0030721
